Kinase: SCYL1 (SCY1 like pseudokinase 1)
Species: Homo sapiens
Database: KEA3, PhosD.All library
Content: substrates predicted by PhosD

Predicted substrates (6):
- DROSHA (drosha ribonuclease III)
- ILF3 (interleukin enhancer binding factor 3)
- FHL1 (four and a half LIM domains 1)
- DHX9 (DExH-box helicase 9)
- DGCR8 (DGCR8 microprocessor complex subunit)
- LIMS1 (LIM zinc finger domain containing 1)
